ZNF292 (zinc finger protein 292)
Homo sapiens, ChEA3 tissue library, ovary

Content: genes co-expressed with the factor in samples of this tissue

Co-expressed genes (300):
PHIP, RICTOR, ZNF644, ARHGAP5, ZMYM2, ZNF33A, AKAP9, BIRC6, ZNF518A, ZNF451, ZNF107, ZNF148, PNRC1, ZBTB41, SNX13, ATM, DOP1A, EPC1, JMJD1C, SETX, VPS13C, ZNF117, VCPIP1, PIK3CA, PBRM1,
KANSL1L, UFL1, ARID2, STAG1, GOLGB1, EEA1, PHF20L1, PCMTD1, OSBPL8, DPY19L4, RALGAPA1, NIPBL, USP34, GTF2I, SYNE2, SP3, FGD4, ELF2, BMPR2, AKAP11, FBXL4, RIF1, XRN1, PLCG2, ZNF322,
SF3B1, AFTPH, EDEM3, DDX6, ZC3H11A, RBM12B, OXR1, SKIL, ZNF254, CREB1, ZMYM4, PAPOLG, RLF, TRAPPC8, SENP7, ITSN2, UBR2, CLOCK, HELZ, PATJ, ZNF800, SUCO, ATF7IP, ZNF493, FRS2,
FRYL, ZBTB44, FHIP2A, DMXL1, ZNF680, LMBRD2, PIK3C2A, ZBTB10, AP000769.1, QSER1, ARFGEF1, MED13, CREBRF, LRBA, ASH1L, BLTP1, MORC3, SPAST, MON2, CENPC, UTRN, PHC3, DENND1B, DSG2, HIVEP1,
HIPK3, KMT2C, THADA, PDS5A, TBL1XR1, NRIP1, ZBED6, SOS2, REST, RAB22A, SLMAP, ALG10B, ZNF91, TOP2B, KLHL24, FNIP1, TTC21B, FBXL3, CAND1, NPAT, MIA3, MED23, DCUN1D1, CARF, CCNT2,
EPC2, LPP, TIA1, TRIP11, ZNF626, STAG2, ALG10, CNOT6L, MANEA, CRYBG3, UBN2, PHF3, CEP97, TMEM260, CAPN7, GOLGA4, TCP11L2, PUM2, TRIP12, KRIT1, NF1, ROCK2, MIS18BP1, ZMYM6, SCAI,
SMC5, LIFR, WDFY3, CDC42BPA, ZNF770, ATRX, LATS1, GCC2, SMARCAD1, CEP192, MYO9A, RALGAPB, INO80D, ARHGAP12, SCAF8, CEP295, MAP3K1, ZNF708, ZNF808, MAN1A2, SCAF11, PLXDC2, HSPE1P13, MGAT4A, PTPN4,
KIDINS220, PLLP, XIAP, IQGAP1, ZFX, DOCK9, SBNO1, CUL5, FAM135A, VEZF1, ATOSA, SSR1, BRWD1, RO60, MOB1A, VPS13B, NRSN1, HEATR5A, RB1CC1, ZNF737, AHR, ZBTB33, SFT2D2, LAMTOR5P1, GDAP2,
ZNF138, WAPL, DENND4C, PPEF2, RP11-277I20.2, ZNF354B, BBX, LIN7C, RAB3GAP2, PRKCI, YTHDF3, KCTD12, ZNF678, BTBD8, MGA, UBR5, KDM6A, BMPR1A, OMA1, PCM1, ARID4B, SMAD2, FNBP1L, FCHO2, SPG11,
TTC3, HAPSTR1, UBR1, MTND2P2, DNAJC13, SOS1, AHNAK, FAM8A1, ARL5A, TAOK1, LCA5, TMEM106B, LTN1, SMCHD1, CLASP2, PKN2, VPS13D, PIAS2, CD2AP, ERBB4, ZNF24, PPIP5K2, CEP135, ZNF92, RB1,
MTND5P26, PPP1R9A, GABPA, EIF2AK2, TM9SF2, NAALADL2, ZNF704, ADD3, APPL1, ERCC6L2, TMEM67, MTDH, NHLRC2, ZNF543, MKLN1, PPP4R3B, SCYL2, TC2N, ICE1, RASA2, PIK3R4, MAP9, SECISBP2L, NCOA1, ZDHHC20,
ABI2, BAZ2B, FOXO3, MAP4K3, GTF2IP4, PPM1A, MBNL1, HECTD1, BICRAL, PIKFYVE, ASCC3, PRKDC, ZNF623, PCMTD2, ERBIN, PPP2R3A, DICER1, STAM2, LMAN1, RLIM, MBNL2, IBTK, ESR1, BNIP3P40, ZNF93
